# IRX6 (iroquois homeobox 6)

Organism: Homo sapiens
Source: ChEA3 tissue library, muscle
Content: genes co-expressed with the factor in samples of this tissue

Co-expressed genes (300):
TRIM63, MTMR14, FCN3, YBX3, TYROBP, AC073109.2, RP11-497J7.2, NT5C3AP1, RP3-369A17.6, GAL3ST1, BDP1P, AC008074.1, ABLIM2, PRRG2, HLA-DOB, CRACDL, LGALS12, ELL3, BLVRB, RASAL3, CAST, RP11-468E2.4, AC002985.3, SGF29, RP11-15K19.2,
AURKC, GPR34, RRP12, LENG1, ZAP70, CD79B, HCST, PARD6A, MACO1, ZFP91-CNTF, RP11-343C2.11, SH3GL1P3, SNCG, SLC25A33, RP11-793H13.10, KHK, CHURC1-FNTB, RAD23A, NOSTRIN, ARPC4-TTLL3, NOS2, NUP88, PMF1-BGLAP, CYP2T1P, ZHX1-C8orf76,
ZFP2, CAPN14, GGTA1P, MYO7A, EIF2B4, UBE2M, OPTN, MAP7D1, KRI1, TERF2, FXR2, GPS1, CCDC47, DTX2P1, EIF4G1, FOLR2, LRRC23, ILKAP, SLC6A13, NOC4L, DEPDC5, MRPS22, MRPS15, CCDC124, PHF7,
LPL, ZNF335, TJAP1, BRME1, ZNF143, GMPR, KIF17, LIX1L, SELP, MYH14, MUTYH, ZKSCAN8P1, CDK5RAP1, TRIP10, ACTR5, TDRKH, ITPK1, EIF1, RETREG1, TUT1, THOC5, SHLD1, TMEM120A, PRMT1, SPAG7,
SNHG28, EIF2B3, CEP131, DNTTIP1, WBP2, NHEJ1, TTC38, PEX11G, TFEB, P2RX5, FAF1, PARP6, KAT5, MTRR, MTM1, RNF31, ZNF34, UQCRC1, EXOC3L2, GPX4, RP11-539D10.2, CSDE1, EEPD1, GGA1, PPAN,
EXOSC5, CYYR1, HAGH, PRR20FP, GGA3, BEND7, DNAJA3, AQP7, RP11-715F10.6, DMAP1, ABCB7, CTSF, RP11-453N3.1, GIMAP4, MROH8, ZFAND5, TNNT1, CFAP61, IL12RB2, BAG3, ACP5, TSNARE1, NRGN, COX7A1, MAPKAPK3,
MOCS1, TOM1, RNF126, KLC2, UQCR10, ELP3, KAT8, RNF123, DHRS11, WDR25, MYF6, RP11-762J3.1, NECAB3, POLM, RFX1, RP1-207H1.2, PLIN4, RNF130, DGLUCY, C19orf47, IGHV1-17, RNF167, TSPY22P, SUGT1P1, SEMA3G,
PCYT2, AC007325.2, SYN3, POLRMT, LGI4, RAP1A, TSC2, UBE2F, RP11-21I4.4, NFYC, NCAPH2, ARRDC2, HEXIM2, AUP1, UPF2, PELI3, RP11-815I9.3, GIMAP5, IGHVIII-2-1, ZCWPW1, SNTA1, ECSCR, ECSIT, PPP6R2, RP3-380C13.2,
SPI1, RP11-643A5.1, RASD1, RP11-536C10.22, TRPT1, RP11-100N3.2, AC068533.7, SAFB, RP11-29A2.1, CCDC9, NFKBID, RP5-1021I20.7, TRAJ8, RP11-303G3.10, RBMY2UP, RP11-275O4.4, GU182351.6, SLC7A8, ELOCP5, SNX15, RP11-1O2.2, KDM1B, THRAP3, AB019438.66, AC005042.1,
AC006499.9, AC008622.1, AC008641.1, AC010154.2, AC011380.1, AC012363.1, AC016734.1, AC018902.1, AC022210.1, AC026449.1, AC055866.1, AC063956.1, AC063956.2, AC069499.1, AC073130.2, AC087651.1, AC098784.1, AC104581.1, AC105009.1, AC126407.1, AL049872.1, AL135842.1, AL138751.1, AL158839.1, AL162426.1,
AL356135.1, AP000350.8, AP001888.1, CDY19P, CH17-184J24.2, CH17-223I5.7, CR759815.1, CR847794.1, CTD-3216D2.4, DNAJC19P2, GU182339.6, GU182343.5, GU182351.11, GU182354.3, GU182354.5, GU182358.3, IGHD1-1, IGHD1-14, IGHD1-20, IGHD1-26, IGHD1-7, IGHD1OR15-1A, IGHD1OR15-1B, IGHD2-21, IGHD3-16,
IGHD4-11, IGHD4-17, IGHD4-23, IGHD4-4, IGHD4OR15-4A, IGHD4OR15-4B, IGHD5-12, IGHD5-18, IGHD5-24, IGHD5-5, IGHD5OR15-5A, IGHD5OR15-5B, IGHD6-13, IGHD6-19, IGHD6-25, IGHD6-6, IGHD7-27, IGHJ1P, IGHV1OR16-2, IGHVII-40-1, IGHVIII-22-2, IGLV3-30, KRT18P53, KRTAP9-10P, LL22NC03-23C6.15
